ZNF266 (zinc finger protein 266)
Homo sapiens, ChEA3, GTEx co-expression library

Content: the 300 genes whose expression follows the factor's most closely across GTEx samples

Co-expressed genes (300):
RBM5, RBM39, PAN3, DDX39B, SF3B1, IKBKB, PSMA3-AS1, FAM193B, FNBP4, HNRNPH1, NKTR, MDM4, SRSF11, DIDO1, OGT, AKAP17A, CCNL2, METTL17, ZBED5, WDR33, PRPF3, PNN, PCGF3, TAF1C, YJU2B,
METTL3, CREBZF, ARGLU1, CLK2, ZNF700, FAM111A, IRF3, KHDC4, ALG13, TMEM259, NUMA1, RHOT2, SRSF2, CHKB, SRSF5, ERCC5, RBM25, RBM6, CEP95, SRSF4, XRCC3, ACIN1, SRRM2, UNK, MAML1,
PRP4K, AHSA2P, TAF13, UHRF2, UBA7, SF1, PPP4R3A, IST1, TNFRSF14, ZNF783, NXF1, ANKZF1, LY6G5B, ZNF345, ZNF207, GIGYF1, PAXBP1, MAN2C1, ANKHD1, ZNF600, ATP13A1, ZNF335, ZNF655, DDX17, PI4KB,
KHNYN, TIA1, BAZ2A, TOP3B, SREK1, ZNF384, ASXL1, SRRM1, ANAPC2, RXRB, CPNE1, ZMYM6, GON4L, CLASRP, CTC1, LENG8, PPWD1, PPP6R3, GGA3, MED23, POLM, STAT6, EMC7, SZT2, QRICH1,
ANKRD49, MYO15B, ZNF589, ZNF160, TTLL3, NPIPB5, TENT2, MYSM1, ZC3H11A, NSUN5P1, CDK13, WSB2, RGL2, ILF3, EMC4, PFDN2, NABP2, PNISR, NSMCE4A, FBXW11, SH3BP5-AS1, BTAF1, NUTF2, TTC1, CLK1,
INO80D, DPH7, ELOC, LRIG2, MED12, WDR27, PIGL, FAM76B, LDB1, DDX5, ANAPC4, GTF2H5, SETD5, CHD2, COPS7A, NFATC2IP, WDR11, PDZD11, ZNF354B, ACCS, VBP1, STRAP, PIGG, NOP53, NKIRAS1,
ZFC3H1, NUDT3, RBM33, TIAL1, LUC7L2, ZNF662, RAD51-AS1, HDDC2, MON1A, LUC7L, XAB2, TXNL4A, TMEM147-AS1, RAD9A, PRPF39, SRSF1, SLIRP, HNRNPD, MOV10, HGSNAT, TRUB2, GSAP, NADSYN1, SCRN3, ZNF577,
SPRYD7, APOO, UBE2L3, ACYP2, OFD1, MRNIP, RPL32P3, RSRP1, CINP, DNAJC7, DVL3, ZCCHC8, ZNF767P, BCLAF1, NUP85, LEMD2, HNRNPA3, ATP6V1D, LARS2, GATAD1, STOML1, SRSF7, ATPAF1, DENND6A, PCMT1,
CDK3, D2HGDH, STX16, DMTF1, TTC31, SUN1, CRIPT, ZNF12, NPHP3, CCNL1, SFSWAP, NGRN, TTC17, ZNF439, OLA1, SMARCD1, HDAC7, LTAP1, SLC35H1, CCNT2, NDUFAF8, LYRM2, KIFBP, TYK2, PTBP1,
SDHAP1, SENP6, SFPQ, AKTIP, CCDC14, ZRANB2, GCSH, N4BP2L2, MOCS2, UBE2V2, NDUFAF4, PPOX, NEMP1, AKAP8, VPS39, MBTD1, RPS27, BOLA3, EML3, MFSD8, ZBTB40, PHF11, CPSF7, RBMX, GHITM,
MCM9, VPS28, INTS6L, FUNDC1, LAGE3, PARK7, NDUFB6, SNRNP25, SRCAP, C2orf69, COPS9, TENT4A, YWHAE, PBX2, PSMB5, CISD1, TSN, ZNF841, ODF2L, PRKD2, CMC2, NDST2, LSM8, CXXC1, PSPH,
THAP10, SLTM, ATF6B, CRTC2, TEX2, PFDN6, PHF12, CENPT, TMEM198B, RPS20, GTF3C2, MRPS28, FCHSD1, PFDN1, PINK1, GET1, FAM50B, YTHDC2, COA6, HBS1L, UROS, PEX12, ZNF736, PHAX, MRPL19
